C4orf33
Homo sapiens, miEAA, NPInter mature

microRNAs (11):
- hsa-miR-1301-3p
- hsa-miR-136-3p
- hsa-miR-1468-5p
- hsa-miR-21-3p
- hsa-miR-27b-3p
- hsa-miR-32-3p
- hsa-miR-573
- hsa-miR-582-3p
- hsa-miR-587
- hsa-miR-590-3p
- hsa-miR-600
